Organism: Homo sapiens
Source: Gene Ontology annotations
Aspect: biological process
Evidence codes: IBA biological aspect of ancestor; IDA direct assay; IEA electronic annotation; IMP mutant phenotype; TAS traceable author statement

Genes annotated directly (7):
- CECR2 (CECR2 histone acetyl-lysine reader): involved in, TAS PMID:12762840
- DFFA: involved in, IEA
- DFFB: acts upstream of or within, IDA PMID:15572351 | involved in, IDA PMID:22253444; IEA; IBA
- DNASE1L3 (deoxyribonuclease 1L3): involved in, IDA PMID:23229555; IBA
- FOXL2 (forkhead box L2): involved in, IMP PMID:16153597
- NME1 (NME/NM23 nucleoside diphosphate kinase 1): involved in, IDA PMID:12628186; IDA PMID:16818237
- VPS54 (VPS54 subunit of GARP complex): involved in, IEA

Genes annotated directly: involved in, IBA (5):
- DICER1 (dicer 1, ribonuclease III)
- DNASE2 (deoxyribonuclease 2, lysosomal)
- DNASE2B (deoxyribonuclease 2 beta)
- ENDOG (endonuclease G)
- EXOG (exo/endonuclease G)

GO term: apoptotic DNA fragmentation
The cleavage of DNA during apoptosis, which usually occurs in two stages: cleavage into fragments of about 50 kbp followed by cleavage between nucleosomes to yield 200 bp fragments.
Identifier: GO:0006309
Synonyms: DNA catabolic process during apoptosis; DNA catabolism during apoptosis; DNA fragmentation involved in apoptotic nuclear change; endonucleolytic DNA catabolic process involved in apoptosis
Parent terms: is a DNA catabolic process; part of apoptotic nuclear changes
